# PMC5013636-ncomms12601-s5.xlsx-ETS2-Groups ETS2

Organism: Homo sapiens
Source: Enrichr library Rummagene transcription factors
Set type: gene sets mined from supplementary tables of open-access papers
Resource: https://rummagene.com/

Genes (137):
- CTSW (cathepsin W)
- M6PR (mannose-6-phosphate receptor, cation dependent)
- CCNJL (cyclin J like)
- NDRG4 (NDRG family member 4)
- KCNQ5 (potassium voltage-gated channel subfamily Q member 5)
- RHEBL1 (RHEB like 1)
- RGS3 (regulator of G protein signaling 3)
- ARPC2 (actin related protein 2/3 complex subunit 2)
- TFEC (transcription factor EC)
- HAPLN1 (hyaluronan and proteoglycan link protein 1)
- CASP8 (caspase 8)
- TMEM69 (transmembrane protein 69)
- LAYN (layilin)
- GAPT (GRB2 binding adaptor protein, transmembrane)
- TUBA1B (tubulin alpha 1b)
- RHOD (ras homolog family member D)
- PLEC (plectin)
- CACNG2 (calcium voltage-gated channel auxiliary subunit gamma 2)
- KLRC1 (killer cell lectin like receptor C1)
- RIN1 (Ras and Rab interactor 1)
- LSR (lipolysis stimulated lipoprotein receptor)
- GJB6 (gap junction protein beta 6)
- SOX30 (SRY-box transcription factor 30)
- GCNT3 (glucosaminyl (N-acetyl) transferase 3, mucin type)
- ABCC10 (ATP binding cassette subfamily C member 10)
- KDELR3 (KDEL endoplasmic reticulum protein retention receptor 3)
- SLC13A5 (solute carrier family 13 member 5)
- TBL1XR1 (TBL1X/Y related 1)
- CXCR3 (C-X-C motif chemokine receptor 3)
- MMP3 (matrix metallopeptidase 3)
- SNX20 (sorting nexin 20)
- LIMD2 (LIM domain containing 2)
- CNTF (ciliary neurotrophic factor)
- CIAO2A (cytosolic iron-sulfur assembly component 2A)
- FIBP (FGF1 intracellular binding protein)
- ACY3 (aminoacylase 3)
- ADAM10 (ADAM metallopeptidase domain 10)
- SEC61A1 (SEC61 translocon subunit alpha 1)
- B4GALNT1 (beta-1,4-N-acetyl-galactosaminyltransferase 1)
- IL24 (interleukin 24)
- WNT7A (Wnt family member 7A)
- TMEM209 (transmembrane protein 209)
- SLC17A9 (solute carrier family 17 member 9)
- PHEX (phosphate regulating endopeptidase X-linked)
- ACTB (actin beta)
- ATP13A2 (ATPase cation transporting 13A2)
- HOXB6 (homeobox B6)
- MCTS1 (MCTS1 re-initiation and release factor)
- ZNF205 (zinc finger protein 205)
- PUS7L (pseudouridine synthase 7 like)
- S100A9 (S100 calcium binding protein A9)
- PRR5L (proline rich 5 like)
- E2F3 (E2F transcription factor 3)
- PDAP1 (PDGFA associated protein 1)
- CX3CR1 (C-X3-C motif chemokine receptor 1)
- CLSPN (claspin)
- HRH4 (histamine receptor H4)
- CARD6 (caspase recruitment domain family member 6)
- SH3BP5L (SH3 binding domain protein 5 like)
- RALB (RAS like proto-oncogene B)
- CDCP1 (CUB domain containing protein 1)
- SLPI (secretory leukocyte peptidase inhibitor)
- SLC35C1 (solute carrier family 35 member C1)
- RUNDC3A (RUN domain containing 3A)
- PIK3CD (phosphatidylinositol-4,5-bisphosphate 3-kinase catalytic subunit delta)
- LTBR (lymphotoxin beta receptor)
- DLL3 (delta like canonical Notch ligand 3)
- CAP1 (cyclase associated actin cytoskeleton regulatory protein 1)
- ALKBH6 (alkB homolog 6, nucleotide demethylase)
- FZD6 (frizzled class receptor 6)
- ACTR2 (actin related protein 2)
- PTK7 (protein tyrosine kinase 7 (inactive))
- RAB10 (RAB10, member RAS oncogene family)
- DPP3 (dipeptidyl peptidase 3)
- ADGRF1 (adhesion G protein-coupled receptor F1)
- PSME2 (proteasome activator subunit 2)
- FBLIM1 (filamin binding LIM protein 1)
- KLRC2 (killer cell lectin like receptor C2)
- GFI1 (growth factor independent 1 transcriptional repressor)
- RPS6KA4 (ribosomal protein S6 kinase A4)
- PDCD10 (programmed cell death 10)
- AIG1 (androgen induced 1)
- GATA4 (GATA binding protein 4)
- CAB39 (calcium binding protein 39)
- ITGB1 (integrin subunit beta 1)
- MMP9 (matrix metallopeptidase 9)
- TREML1 (triggering receptor expressed on myeloid cells like 1)
- CD19 (CD19 molecule)
- CD101 (CD101 molecule)
- YWHAH (tyrosine 3-monooxygenase/tryptophan 5-monooxygenase activation protein eta)
- SHISA5 (shisa family member 5)
- CNPY2 (canopy FGF signaling regulator 2)
- PTPRN (protein tyrosine phosphatase receptor type N)
- SASH3 (SAM and SH3 domain containing 3)
- TXNDC17 (thioredoxin domain containing 17)
- PRKACB (protein kinase cAMP-activated catalytic subunit beta)
- NKAIN1 (sodium/potassium transporting ATPase interacting 1)
- BUB1B (BUB1 mitotic checkpoint serine/threonine kinase B)
- SCN8A (sodium voltage-gated channel alpha subunit 8)
- JAK3 (Janus kinase 3)
- E2F5 (E2F transcription factor 5)
- CCDC51 (coiled-coil domain containing 51)
- SERINC2 (serine incorporator 2)
- DPPA4 (developmental pluripotency associated 4)
- ARPC5L (actin related protein 2/3 complex subunit 5 like)
- CMAS (cytidine monophosphate N-acetylneuraminic acid synthetase)
- SLC2A9 (solute carrier family 2 member 9)
- FAM110A (family with sequence similarity 110 member A)
- CDC37 (cell division cycle 37, HSP90 cochaperone)
- IGF2BP1 (insulin like growth factor 2 mRNA binding protein 1)
- TCF15 (transcription factor 15)
- GDNF (glial cell derived neurotrophic factor)
- RUVBL1 (RuvB like AAA ATPase 1)
- RIMS2 (regulating synaptic membrane exocytosis 2)
- C1QTNF6 (C1q and TNF related 6)
- PTPN6 (protein tyrosine phosphatase non-receptor type 6)
- HM13 (histocompatibility minor 13)
- KLRC4 (killer cell lectin like receptor C4)
- NXPH1 (neurexophilin 1)
- TAGLN2 (transgelin 2)
- MAP7D1 (MAP7 domain containing 1)
- AMD1 (adenosylmethionine decarboxylase 1)
- CCDC88A (coiled-coil and HOOK domain protein 88A)
- FXYD5 (FXYD domain containing ion transport regulator 5)
- YIF1A (Yip1 interacting factor homolog A, membrane trafficking protein)
- SH2D2A (SH2 domain containing 2A)
- RGS14 (regulator of G protein signaling 14)
- AQP3 (aquaporin 3 (Gill blood group))
- MCU (mitochondrial calcium uniporter)
- CLEC1B (C-type lectin domain family 1 member B)
- MFAP2 (microfibril associated protein 2)
- PRF1 (perforin 1)
- CALR (calreticulin)
- CD79A (CD79a molecule)
- SHC1 (SHC adaptor protein 1)
- PTPN7 (protein tyrosine phosphatase non-receptor type 7)
- YARS1 (tyrosyl-tRNA synthetase 1)

Study: PMC5013636
